H4K20me1 astrocyte hg19
Homo sapiens, Enrichr library ENCODE Histone Modifications 2015

Set type: genes marked by a histone modification in a cell type, from ChIP-seq
Resource: http://genome.ucsc.edu/ENCODE/downloads.html

Genes (2000):
KRTCAP3, ABHD11, MT1A, ZNF226, FAM241B, SLC12A2-DT, NMT1, HEXD, SNORD116-18, CCND3, POLE3, KCND3, TECPR1, LOC440700, MYL12B, SPAG6, UCP1, H2BC18, KDM6B, FRRS1L, MIR550A1, H2AC20, MIR4725, NDUFAF3, PFDN2,
LOC100131366, RBM7, C15orf62, SNORD42A, CHAD, RRP7BP, MRPS31, LRRC70, KLHDC3, RGS17, H1-5, MAGT1, FBXL6, GIPC1, USP27X, PRKACA, RMC1, CFAP90, PITX1, C9orf43, SSBP1, DCC, DNAJB5, PPP1R26, PLCD3,
ATP2B1, ESPNP, MIR4257, PLAAT5, GOLGA7B, HIC1, LOC653160, LMOD1, TEDC1, SNORD8, KAT14, NDUFS3, TBC1D3, SPNS1, ABCA11P, ZNF483, SNORD52, H2AX, MIR4746, MIR340, NT5C3B, MIR22, LOC100272228, GPATCH3, LOC100130197,
MIR4638, LIG1, RFXANK, SLC26A10P, TRIM54, NUDT16, TFIP11, NFE2L1, PSMC4, MIR4730, VKORC1L1, PLD3, AMPH, SRSF8, SYNGR3, SNRNP25, SNORD21, SERPINB9, LXN, TNRC6B, WDR77, POLR2G, ADCK2, COCH, TMEM145,
WDR97, KDM4D, TCHH, ERLN, RNF41, COX6B1, ACTC1, RBIS, TRNP1, ATP5ME, ZNF425, LOC653513, CDC25B, CCDC183, TRIAP1, RNF103-CHMP3, C1QTNF12, SPATA7, TICAM2, CPE, PSTPIP2, CEP76, DOCK3, LOC100293516, KISS1,
ZNF548, PPFIA3, LOC100507300, HHIPL2, SLC27A3, HEATR5A, TMEM200C, CHKB, FAM222B, MIR4728, MIR24-2, FAM3A, ID2, CLMB, ZNF160, KCNK6, NDRG3, SEPTIN5, IPMK, POMC, PIGX, LOC646471, WT1-AS, SNORD32A, EXO5,
DHX40, FOS, APLN, TMSB4X, NHEJ1, ZNF252P, MIR3659, C1QTNF4, LARP1B, MYG1, DFFB, ERVK13-1, LOC100271836, CARTPT, MTUS1, EOMES, ZNF623, DESI1, NBPF10, NPDC1, PHYHIPL, MIR1304, LOC100130581, ARSA, RAMP1,
ATE1, IER3, EME1, ZNF625, TTC5, PTGDR, ZBTB46, NLN, XPO5, ABHD14A-ACY1, NOS1AP, HSDL2, PRRT3, GON7, SPAG5, MRPL50, BCL7C, DNAH10, TTI2, GABRQ, NOTCH2, CDT1, EIF1AY, MIR578, GEMIN5,
UNCX, ACP2, C3orf49, H2BC17, ZNF791, BRWD1-AS1, MIR4531, BRF1, LOC149773, RFC3, LINC02716, INPP1, MIR210, LOC158572, LOC100507421, SNORA64, PRMT3, NUP43, KCNC1, SAXO4, OS9, GATC, ZBTB45, EMP3, TM6SF1,
ZNF503, MREG, CRYM, MIR21, ZNF586, NFKBIB, LOC100507066, WWP2, RUFY4, COMMD3-BMI1, MIR4644, MIR424, LOC100289019, MANBA, HMGN4, POLH, LVRN, GMCL1, ATPAF2, ZNF225, GAL, MIR3193, GLDC, TEF, SYNC,
LOC100507156, BMF, NT5M, ZBTB7C, SNORD4B, BIVM-ERCC5, ARL5B, SRSF12, MIR3150A, ZNF778, EOLA2, KAT5, RGS19, ANKS1B, ESPN, NKX1-2, ARL1, MIR425, LMTK3, VPS37C, FBXL2, MIR4633, RPS6KB1, ANGPTL4, MED29,
PSME3, ARC, TRAPPC11, JUNB, PLA2G4F, MPST, HPSE2, BCLAF3, TSR1, SENP3-EIF4A1, LRFN2, ATP5MGL, NUDT22, HACE1, AIF1L, FGD3, CEACAM1, ZNF611, SLC6A4, TMEM268, POLA1, ZDHHC3, ZNF236, RSPO3, FAM168B,
MIR30E, WDR35, HS3ST6, PHLPP2, ZNF467, SLC35E4, LOC100506046, BAIAP3, MED1, KIF12, STIP1, ZNF625-ZNF20, SNORA22, PER1, SEZ6L, ZFAND1, H2BC26, C20orf203, CNPY4, LOC643923, AP1S3, ZIC5, FAM131C, GPR62, RAB2B,
ANK1, MIR454, SNORA44, SNORD138, GPD1L, GPHRB, PAK6-AS1, CIITA, FXN, SNORA17B, GJA9, CMTM1, CROCCP3, DPP8, MXRA8, MEF2B, SUPT4H1, MIR3187, DIPK1A, DKK2, GANAB, PODXL2, MIR4691, SPIRE2, CBFA2T2,
ATXN7L3, ENTREP2, SNORD41, RNF111, METTL16, PCSK1N, DNTTIP1, SNRPF, ZNF280C, SERGEF, CRH, GMNN, FIZ1, NTSR1, CISD1, C18orf32, MIR1324, MIR9-1HG, STRN4, USF2, KIRREL3, THEMIS2, KLF4, BTF3L4, TMEM138,
NAB2, VAX2, GAD2, ZNF551, DHRS4, NEUROG2, TLCD3B, SNORD31, PAX9, TOX4, NIP7, IER5L, WDR74, PROCA1, TRIM37, KCNQ4, CIP2A, CYB561A3, NHERF2, FRMD8, AMER2, POP7, PRMT7, DACT3, MFSD8,
USP39, B3GALT5, TAF13, MYBL1, MIR153-1, TAS2R20, LTK, PCDH1, PKN3, ADCY8, REEP2, CACNB4, SMAGP, SNORA4, CCNI2, SS18L1, SLC47A1, FBXO2, CNGA3, GCAT, EMC9, MIR3158-2, TTBK1, ATP5PB, INTS15,
DUS3L, CBY2, TRMT2A, ARHGEF16, POLB, UTP6, SPSB3, XTBD1, C19orf47, EEF1E1-BLOC1S5, EPHB6, CHD8, ADCK5, PRDM12, TSLIG1, UBXN2A, KLHL20, AGTPBP1, CIDECP1, SGSM2, FRG1BP, SOX3, ATG4D, LINC00852, DNAJC4,
ADAMTS8, SSH1, SHF, TFB2M, MTA2, RFX1, PDE4A, ARL4A, MIR3939, PLIN2, MIR3192, TRPV1, GBE1, NPRL2, MIR3190, C3orf70, CCNF, SHC4, ZSWIM4, GDAP1, ESYT2, HK2, AR, KCNJ2, ZNF709,
NR1H2, TRABD2A, NKAIN1, PTGER2, GNAO1-AS1, NKAIN4, PSMB6, SH3BP1, FN3KRP, FAM149B1, WIPF2, MKNK1, PARP14, LCNL1, CD38, UROS, TMEM170B, PDK2, SCARNA9, STBD1, SLC16A8, BHLHE22, FGF11, GLYR1, TMEM216,
C19orf53, CA5B, TRPM4, TPGS1, FGF3, B4GALNT3, SNORA10, DAGLB, MLC1, OPHN1, SCARNA8, LOC100506428, SMYD4, MRPL10, NEMF, LMO1, DPYD, POLR2I, LINC01433, SNORD34, OSGEP, MIR1286, KCNA1, INPP5J, UBL5,
RANGAP1, EAPP, VAX1, XRCC6, H2AC21, TIMM29, ALKBH4, GJA9-MYCBP, DGUOK, OGFOD3, H4C12, LPAR3, SMIM5, H4C16, GSG1L, EN1, VCF1, RANBP1, C1RL, LACTB, OR1L3, B3GAT1, NPR1, GBX2, C11orf71,
ENGASE, TRAPPC2, PSME1, PTS, SPINK4, C22orf23, NAA38, UBE2QL1, L3MBTL2, PTGS2, MICU2, ECT2, LOC401074, MYO1D, RIOK2, SERTAD1, CEP20, IQSEC1, GZMM, PRDX2, PCSK1, NDUFB8, LOC100506033, STX4, MIR623,
VPS8, GINS4, SWT1, HDAC1, CAPN1, RPL41, BARX2, PHOX2B, TMEM121B, METTL2B, AP1G1, ASB16-AS1, C2CD4A, NEK5, CYP27B1, LRRC75B, LOC100505746, ZFP41, DMC1, FAS, TWSG1, KCNH2, SHISAL2A, PLCG2, KLHL22,
TFAP2C, NPHP3-AS1, HSD17B1, SNORD10, CLCN5, SCARNA2, DISP2, ZNF587, ANKRD18DP, PPIH, H2BC11, TMED4, PSD2, ZNF71, SOX18, MIR3663, DNAJC16, SNORA68, LRWD1, AJUBA, FLJ13224, CEP104, MEGF11, SLC39A3, COX7A1,
PYGB, GPR157, GOSR1, AGO1, EID2B, C1orf174, EBF1, SNORD35B, TRMT61B, THAP3, ARIH2, GLIS2, POMT2, SNORD47, ALK, DNPEP, DHFR, SNORA62, TRIM65, LURAP1, PHACTR2, TBX21, NBPF15, MRM1, ZC3H10,
MIR658, EIF4ENIF1, GRIA2, MAB21L2, SAP130, LOC100379224, LOC100131193, ZNF765, ATAD3B, WSCD1, B3GAT2, MAP3K10, SFTPC, SLC49A4, NOD1, CLDN3, NEK10, ACSF2, LOC388630, RAB21, PAQR7, NAGA, INIP, GFM2, DSCC1,
TUSC1, ZNF529, ANKRD54, SLC13A3, EMSY, SAMD1, LOC100506068, ZXDB, SPAST, VSIR, SCARNA20, UPF3B, CPN2, CEP78, GGT1, CMTM8, UBXN1, CCDC85B, SCARNA1, NECAP1, CHRNE, MIR3944, MIR1248, H4C2, CEP112,
SNORA17A, PCGF5, TAF1, ALX1, EMX2, MLLT11, MIR26B, HEATR5B, AOX1, DKFZP434J0226, GUCY1B2, CD300A, NEK3, MIR3653, TMEFF1, NPHP3-ACAD11, DPH2, MCM4, TMEM38B, SRGAP2B, TMEM74B, KIF21B, SIRT2, HES1, HOXD3,
H2AC4, KCNK12, PNMT, MRPS9, SLEAR, KIF20B, SNORD73A, NDN, FRMPD1, CADM4, TRUB2, SLC6A20, RBP4, CCAR1, CEBPD, INAFM1, CDC6, ANAPC16, TMEM50B, ESYT1, MIR769, RRP15, TMUB2, FKBP1AP1, PRDM13,
HERC5, SLC5A5, BRICD5, AOC2, ASGR2, DNAJC8, ODAD3, MCM9, HSD3B7, SNORD46, SNORA11, TEX22, SYNJ1, FKBP3, LOC100130522, SNORD91A, SLC27A1, GRIK5, SLC7A6OS, COL15A1, CYB561D2, CCDC59, ACVR1C, LRFN3, SPINT1,
LOC652276, NSA2, COMMD3, PEX5, CXADR, ZNF555, TOP2A, PITPNM3, AVPR2, EML6, TMEM179B, LOC100294362, H3C10, GPR183, SBDSP1, SNORD97, MCIDAS, DOK1, SNORA55, MIR132, C20orf204, PEX39, HMGN2, HES7, RRH,
EVI2A, CELF6, SLC17A5, NMNAT2, PLEKHG5, ACAA2, IL6R, KRAS, YEATS4, LOC284023, TMEM147, ATMIN, MIR3676, MIEN1, ADCYAP1, MIR3158-1, CRIPAK, TSC22D3, VWA1, DDA1, LNPK, DPP9, SF3A3, DLX4, RFLNB,
BRWD1, MIRLET7F1, KPNA2, PTCHD1, SEC14L5, PSMB3, DISP3, RUNDC1, SIN3A, SIX2, FLVCR2, EHD2, FAM78A, NGDN, TLR2, KCNJ5, DCLRE1C, ZCCHC8, PLXNC1, RNASEH1, SH3BGR, IRF5, ZNF420, ECSIT, MIR3926-2,
SNORD88A, ADCY4, SNORA33, HCN3, LOC100128191, MRPL12, ARTN, LIMK2, CCDC24, TTC9, MIR2278, H2AC11, CRLF3, KCNJ2-AS1, H2BC21, TCAP, EMID1, CNST, SLC7A11, AGGF1, PLEKHM1P1, IL10RB, MRPS12, NCAPH2, HPRT1,
BRD3OS, SNORD15B, TBXA2R, LOC220729, RAB11FIP4, INTS5, RAMAC, CARNS1, LOC100306975, TEX30, COG1, DOK5, TOP1MT, TRPT1, CCT6A2P, CCDC116, CACTIN, PRDX4, DRG1, SENP3, LOC100506409, ZNF252P-AS1, ETFRF1, LINC00229, LOC284009,
ACSS2, SNORD116-23, SMS, GPATCH1, TSSK4, INSM2, HMBS, CD9, SPATC1, TPRG1L, RWDD4, PRKD2, HOXC12, NKAIN3, GPAA1, HCG25, RSPH9, EMC3, FANCD2, UGGT2, ZNF2, DIXDC1, EXOSC7, TIMM10, TUFM,
NPBWR1, TFAP2A, MIR1247, SNORD87, PIGT, LOC100507564, MRPS7, CC2D1B, YIPF2, CCDC126, STRIP2, GRN, SNORD30, SERTAD3, STIL, ZIC1, MFN1, ATF7IP2, GABRD, MIR3150B, LOC388588, MVK, MIR1225, LOC100652768, ZNF669,
SNORA71A, ARV1, TMEM95, LOC100131655, LINC00515, ZNF416, FXYD7, IFITM10, ZNF546, MIR3926-1, ZNF70, HNRNPK, SNORD38B, FBXO46, LACC1, CEP135, WBP2, MIR148A, PRR5, SPIN4, EFCC1, SIRT7, MGARP, SNORA71B, PLPPR2,
LOC100132356, EBF2, ACY1, NUDT14, SLC2A13, TTC13, SPRY1, LOC100506810, AARSD1, DNAJB9, LOC284801, BRINP1, MIR1539, MIR4721, EEF1E1, ZNF174, BST1, CCDC66, PCCB, IL20RB, PRCP, NCR3LG1, ATP1A3, TCEAL9, SNORD91B,
DUSP12, MEAF6, COG8, RMI1, FLVCR1-DT, POLR3K, HSPA2, GDF15, KXD1, ARGFXP2, ALDOC, BEND3, EIF2B3, LINC02817, ZNF260, SYCE1L, SNAPIN, EPN1, COL23A1, MIR128-1, LRATD1, SWSAP1, EIF6, LSM5, VEGFA,
BTD, MIR4787, STXBP3, GCDH, SNORA50C, JPH3, EXTL2, SYNRG, YAE1, SRFBP1, BICDL1, RXFP3, SLC35G2, LOC100288432, GID4, IGSF9B, POLR2D, PSRC1, OFD1, PHKG1, RASL10B, LOC401109, ZNF862, SNORD33, WNT11,
LOC100506314, H3C8, NAA60, HOTAIR, GET1, SNORD127, TMEM126B, NPHP3, NODAL, RABEP2, SH3YL1, ANKZF1, SIDT1, BCCIP, NETO1, CASKIN1, MIR129-1, TTPAL, NR2F1, GALNT17, GOLPH3L, MFSD2B, PLEKHA5, CMPK1, PGLS,
EIF5A2, NCK1, KLHL35, HPCAL4, MAN1C1, SIX3, CPNE3, ATP6V0C, UBA3, ZNF510, JCAD, MIR553, DPYSL5, NME4, DACH2, NPNT, COL5A3, ZNF708, SNORD5, RUSF1, RHOT1, CFL2, MBTD1, BANF1, DPH1,
RGS16, CHKB-CPT1B, LOC641518, SLC25A25, RMND5B, BAX, NTF4, CCDC122, MCCC1, NMB, TM9SF1, ZNF784, CHCHD2, YJU2B, RAP2C, SINHCAF, NME1, MIR555, NR1H3, SST, COL2A1, MIR4322, EAF1, ANAPC13, LOC100144603,
SLC25A30, ABHD14A, TST, MIR4521, ATP6V1C2, BSPRY, TGM2, THBS3, NCAPG2, PYCR3, PIK3CB, SOX15, NIT1, GJA3, BRMS1L, TTC9C, LOC648809, ALDH9A1, CPLX1, DNAJC11, LOC100133091, SNORA14A, SLC6A3, LYPLA2, ITGB1BP2,
LOC100506668, GSC, MIR3130-1, ATP8A2, ARFGAP1, PPARA, H4C5, ANXA4, H2BC5, DLX3, DCAF15, WNT3A, PEPD, TRIOBP, DBR1, PPP4R3B, STK32B, TNFSF9, HOXC9, LOC100507240, RAB4B-EGLN2, NSG2, TRPC4, MIR663A, VPS53,
SNORA61, MLANA, MIR550B1, ABHD18, ZNF584, MIR3130-2, ERCC4, FGFR4, RCAN2, MCM10, ILF2, NKAIN2, MIR27A, CPNE5, IFRD2, SNORA63, SOX7, MROH6, MUS81, LOC100506469, GRWD1, NR2E1, TMEM169, MIR449C, ZNF607,
CLK2, MIR634, ARFRP1, LOC100271702, CAMK1, GPR83, MIR4667, NOL12, ZNF17, CFLAR-AS1, ICOSLG, SNORD86, ECHS1, SNORA67, MMP24, SNORD22, GPR107, ELOVL7, GSX2, SNORA40, PPM1H, ZMAT5, PUS7, NSMCE3, CHMP1A,
SNORD125, CBX5, GPRC5A, COG5, LRP3, FBXO32, ESCO1, TMEM161A, HASPIN, B4GALT6, ZNF674, PROX1, CUL2, TFRC, XRCC2, CYB561D1, MIR1257, LHX6, GGA3, MAN2C1, BAALC-AS2, DND1, HACL1, CD24, TRIM7,
MIR4517, FNDC11, HMG20B, LRRC75A, CHAT, SPPL2A, CDKN2D, USP14, COPS2, SPAG5-AS1, ZNF14, TCEA2, BICD1, PSMA7, SPRED3, ZNF692, EPHB3, KCNJ18, CYTOR, GPSM2, PAXBP1-AS1, MRPL58, FAXDC2, YPEL1, SNORD4A,
WT1, CENPI, CNIH2, OPRL1, RNF169, ZNF480, CX3CL1, SLC67A2, ANKRD29, RSKR, TRAPPC6B, HECW1, TMEM229B, ACAD11, SCRIB, MIR4655, ATAD2, CACNA2D2, CNOT12, NTN3, PIK3R4, EEPD1, POMGNT2, RNGTT, MNAT1,
RUBCN, AQR, YIPF4, GNPDA1, HTRA4, CIAO1, ADAMTSL1, SALL2, SNORD98, SNORD88B, ARHGDIG, CENPL, MIR1537, ASF1A, COX5A, AHI1, TMEM150A, ASL, CSGALNACT1, MIR503, TBC1D3F, GALNT12, U2AF1L4, ABT1, ZNHIT3,
CDC42SE1, NSMCE2, NIFK, ANKRD39, CLCN7, HERC3, RGL2, EMX2OS, SCARNA15, SNORD124, CHAC1, CPT1B, RPA1, POLR2F, MIR548AD, APEX1, KCTD5, FNBP1, ERMAP, KREMEN1, GPR180, SLC16A6, SNORD80, DSTYK, MAN2B1,
CEP152, REXO1, RDH13, SCAI, LOC100506548, IL7, PODNL1, COMMD8, INHBB, LRP2, ZNF667, SNORD29, MTRES1, FYTTD1, PFN1, BBS7, ZSCAN29, RSRC1, SCGB1C1, TMEM106B, INSRR, CHST1, H4C11, SNORA51, STXBP6,
MIR762, UMODL1, CATSPERQ, PCDHB8, HOMER2, ALOXE3, ZER1, H2BC12, MIR133A1, ARRDC2, POM121, TCIM, ADRB2, NOSIP, HMGB1, ZCCHC12, KLHDC4, MACF1, TAL1, MYRF-AS1, UBE2V2, RANGRF, THAP5, PIGF, NUBP2,
LGALSL, VCP, ZSWIM5, NF2, CEP131, FBXL20, RABIF, SAR1B, CKAP2, ZNF639, TSFM, MIR212, LGI3, FARSA, PRPF3, GHRLOS, SIX6, CREG2, PORCN, DALRD3, LOC100505666, GOLGA2, MT2A, LINC02909, GNG7,
MIGA2, WFDC3, TTC39A, LOC100507003, MIR4649, GPATCH11, CXCL1, TOR2A, CPSF7, GORAB, LOC401463, SDHAF2, SNORD38A, ING3, HLTF, H3C3, ANKHD1-EIF4EBP3, ARIH2OS, SPATA2L, ZNF543, COQ4, PI4K2A, BCL7B, WRAP53, PIH1D1,
ANKRD6, MIR1237, EFNA4, MEGF10, SF3B5, INSR, RSPO1, SPATA33, DARS2, MRPL27, MIR4302, CWC15, PTOV1, SNORD117, ZFP1, WASHC5, COPRS, UQCR10, DDX27, TMED1, CEP120, BACE1, TMEM59L, TEKT3, PDGFRL,
CEP63, H3C2, TTLL12, SNORD11, ECD, KL, LOC100132111, SLC27A2, ZNF398, NET1, TP73, C1RL-AS1, SLCO2A1, SNORA57, GABPA, TMEM35B, LZTS3, LOC100133612, VEGFB, PPIP5K2, C1QC, LTBP1, LINC00114, LOC100131434, SNORD99,
LOC653486, ASPHD1, MIR4254, HAGH, PAQR4, SEC61A2, UQCC3, SLC45A2, MIR23A, MOGS, ZNF433, AHI1-DT, GTF2F1, RAB15, DLEU2, SNORD67, ADAMTS9-AS2, IFI6, IKBKG, GTPBP6, PHF5A, MTNAP1, UNC119, PARM1, KRABD5,
H2AC25, SNORA18, TC2N, BMI1, SLC1A4, HDIP1, PRELID3A, IDH3B, FGF9, ZNF821, ZNF579, MIR4745, TTC21B, PLK5, LOC339874, H2BC8, TRMT1L, ZNF771, RPL29, MATN1, USP5, KAT8, ZNF654, LOC100128288, TMEM120A,
CYP2U1, RASSF3, GFI1B, YARS1, PLAGL1, SLC52A2, SCARNA17, KRABD3, CYCSP52, HOXA5, LRRC46, C20orf96, SGIP1, ZDHHC23, H2AC17, COX6B2, HAPLN3, LOC285954, OCA2, ACVR1, LRP10, MT1M, ST6GALNAC3, RPAP3, MTRNR2L3,
TMEM72-AS1, HEY1, SMPD3, NDUFAF2, CCNB1IP1, PLK4, CCL2, CRAMP1, SORD, TIGD2, MIR643, LOC100129196, RRP7A, ABHD14B, MCOLN1, SLC15A1, CNTN2, IGSF21, LIN7B, SCG5, PRMT8, NR1D1, TNFRSF11A, DUSP18, MIR1238,
PECR, CABP7, INKA1, PHOX2A, HDGFL2, CORIN, ERO1B, MIR4292, H2BC20P, CBS, SIX5, AGFG2, NSUN5, PITPNM1, MSH2, GLTPD2, SNORD83B, MIR877, MIR3909, DACH1, TCTN3, CHD4, DRD2, FLJ16779, C11ORF48,
ZDHHC13, MIR4426, SNORA7B, H2AC12, ERCC8, MPV17L2, DCXR, NSG1, ZNF583, CTSH, PLEKHG4, ZSCAN32, CFDP1, CTR9, MRPS28, C2orf15, ATP6V0B, CSKMT, CCDC117, MIR4305, MCOLN3, HOOK2, ANKHD1, SNORA70, CFAP36,
LOC729911, SLC25A5-AS1, ANKRA2, MAPRE2, WDR83, VWA8, SYNPO2, PSENEN, MIR3189, ZNF567, TPRKB, ABCB6, LYSET, H2AC18, GLE1, SCYL3, UBR7, SRM, MIR191, SARS2, H1-2, ABRAXAS2, MXD1, TMEFF2, ELAVL3,
ELAC1, GMIP, ZC3H12C, ZFP30, KIFC2, MTERF2, UBE2J2, C19orf73, FAM222A, TP53I13, MVP, DPP3, CDC20B, GUCY1A2, EPS8L2, GNAT1, DDAH2, CHRDL2, RESP18, ZNF417, PRR19, NDUFS5, ELAC2, MAP3K8, CEP19,
POLR3A, SLC26A2, FANCM, INTS4, NAAA, PIK3C2A, MIR186, RC3H1, MIR3131, SNORA74B, NFATC2IP, LOC100133286, MAGOH, ZYX, PANX2, FAHD2A, SAT2, TWF1, CCDC86, LOC642236, SNORA81, COL21A1, SLC26A4, CELSR3, GET3,
KBTBD4, FLYWCH2, SWI5, ZNF655, DNM3, GNRH1, ECEL1P2, CCNDBP1, SHOX2, MPP4, CCDC149, ZNF382, UTP18, RASSF4, EPHA10, H4C8, SFRP2, SMC6, MIR3916, ACOXL, KRI1, DCTPP1, ZNF557, HABP4, H2BC9,
HRK, BHLHE23, CALCOCO2, SORBS3, COPG2, ZNF121, LINC00311, MAPK15, KCNA7, SHANK3, NME1-NME2, RTL5, FLYWCH1, NIM1K, ZNF45, LOC439994, PRPF6, MED30, GARIN5B, CCDC106, CD320, PKIA, DDX52, CRIPT, TUSC2,
ROCK1P1, ZNF256, RAB3B, ATG9A, NEGR1, ANKRD9, NOB1, NR1I3, SNORD35A, ZNF597, LOC100128531, MMP11, PIGS, LRRC24, FSCN3, LOC401588, EIF1AD, TACR2, SNORD23, FKRP, ZNF700, ID1, PLXNA3, NEK4, PRKCSH,
GDPD2, TMEM132A, LOC100499489, CPLX3, SEPT5-GP1BB, HECTD3, RAD9A, H2AC8, EXOSC4, ATP6V0E1, ZMYND10, DHX35, CLSTN2, POLA2, ZNF841, LMF2, MID1IP1, BMS1, ZNF26, SYNGR2, HS6ST3, TMEM163, AP3B2, STAM2, SLC9A6,
PI4K2B, TUBE1, ODAPH, TTC19, NEFL, SNORD57, DBX1, RABL6, BCAT2, PKNOX1, MSH3, HINT2, ANKRD35, DNAJA3, ZNF506, RIPK2, PPM1F, RASGRF2, COMMD10, MBOAT1, MIR939, PAX2, ZNF503-AS2, DDX21, UROD,
WDR83OS, KCNK4, VGF, SVBP, SIDT2, GEN1, MAN2A2, PRRG2, MIR504, SNORD81, H2BC10, NSMCE4A, WHAMM, LOC648987, RAB5B, NDST2, PRKCG, TIPRL, FLVCR1, MIR503HG, CCT6A3P, ANKRD44, IMPA2, FAHD1, ACP4,
ZNF575, EIF2AK1, TAOK3, APCDD1L, LRRN4CL, AVL9, CTNND2, NARF, MRPL34, GRIK1, SCARA5, CIDEA, WDR73, SYT15, SNORA58, ACADM, FAM181B, CIMIP2C, ABHD15, GALK2, WNK3, DDX19A, LOC100506462, TRAPPC8, MRS2,
UGGT1, RPS23, GPR101, MIRLET7A1, TMEM106C, INTS1, EPHX1, GARIN1A, PTPRCAP, ATP5MC1, MIR365B, SNORD56, TAF6, LAMA3, FBRS, DEPDC5, RAD54B, ENDOV, TSPAN33, SSRP1, BRF2, RCE1, SAMD14, MED16, MRPL20,
AMZ1, NEDD1, FAM149A, H3C6, MIR23AHG, UTP15, AZI2, N4BP2, SPNS2, ST8SIA5, SLC25A33, RB1, RSPO2, RCBTB1, CATSPERZ, STARD9, GRIN3B, RAB4B, NUDT15, RASD2, SELENON, FAM229B, ABHD8, ATP7A, ZNF350,
PAXX, ZMYM6, ZNF653, HDHD3, GPRASP1, PAK6, ZNF490, SGTB, SNX32, NOXO1, GPR137C, C2orf68, NEUROD1, PLCL1, RBM8A, LINC01587, MIR3191, SNORD79, RNFT1, ACER3, MED21, PIK3CD-AS1, ACVR2B, THSD1P1, FLJ40852,
ADA, SNORA70D, PGRMC1, NPTX1, REM2, OR4D5, GSTZ1, NEK9, MIR3656, TCHP, ANKRD37, SCRT2, RNASEH1-DT, ZBTB41, TBX4, PTH2, PRKDC, MOAP1, TBC1D25, DHX8, CLU, SLC12A2, CALY, ROBO3, SRR
